positive regulation of T-helper 17 cell differentiation
Homo sapiens, Gene Ontology annotations

Any process that activates or increases the frequency, rate or extent of T-helper 17 cell differentiation.

Identifier: GO:2000321
Parent terms: is a positive regulation of immune effector process; is a positive regulation of T-helper cell differentiation; is a positive regulation of T-helper 17 type immune response; is a regulation of T-helper 17 cell differentiation
Regulates: positively regulates T-helper 17 cell differentiation
Child terms with annotated genes: positive regulation of T-helper 17 cell lineage commitment (8)
Aspect: biological process
Evidence codes: IEA electronic annotation; ISS sequence or structural similarity

Genes annotated directly (4):
- NFKBID (NFKB inhibitor delta): involved in, ISS
- NFKBIZ (NFKB inhibitor zeta): involved in, ISS; IEA
- MIR21 (microRNA 21): involved in, ISS
- MALT1 (MALT1 paracaspase): involved in, ISS; IEA

Further genes annotated to more specific terms (8):
- IL12B (interleukin 12B)
- IL23A (interleukin 23 subunit alpha)
- IL23R (interleukin 23 receptor)
- IL12RB1 (interleukin 12 receptor subunit beta 1)
- BRD4 (bromodomain containing 4)
- OPA1 (OPA1 mitochondrial dynamin like GTPase)
- BRD2 (bromodomain containing 2)
- EP300 (EP300 lysine acetyltransferase)
